B cell receptor signaling pathway
Homo sapiens, miEAA, miRPathDB GO Biological process mature

microRNAs (3):
hsa-miR-181a-5p hsa-miR-184 hsa-miR-451a
